PD179642
Homo sapiens, Probes & Drugs

Targets (8):
- ADORA2A (adenosine A2a receptor): biochemical pActivity 4.48
- ADORA1 (adenosine A1 receptor): biochemical pActivity 4.89; cellular pActivity 5.48
- PDE4D (phosphodiesterase 4D): biochemical pActivity 4.31
- PDE4A (phosphodiesterase 4A): biochemical pActivity 4.31
- ADORA3 (adenosine A3 receptor): biochemical pActivity 5.62
- PDE4C (phosphodiesterase 4C): biochemical pActivity 4.31
- ADORA2B (adenosine A2b receptor): biochemical pActivity 4.48
- PDE4B (phosphodiesterase 4B): biochemical pActivity 4.31
